# wholly posteriorized embryo

Organism: Xenopus laevis
Source: Xenbase phenotype annotations

A wholly posteriorized embryo.

Genes whose perturbation gives this phenotype (2):
- wnt8b.L (Wnt family member 8B L homeolog): mRNA injection PMID:9188756
- wnt8b.S (Wnt family member 8B S homeolog): mRNA injection PMID:9188756

Identifier: XPO:0133348
